Set: Spermatogenesis arrest
Species: Homo sapiens
Database: Enrichr library Rare Diseases AutoRIF Gene Lists
Set type: genes associated with a disease
Resource: https://amp.pharm.mssm.edu/geneshot/

Genes (122):
PIWIL1, PYGO2, EIF2S3, CFTR, MYBL1, CYP11B2, DAO, DAZL, KIT, FSHB, REN, H2AX, YBX2, KHDRBS1, MBP, DMC1, FGF2, TAF7L, CD44, PIP, CYP26A1, BRD4, NANOS1, RFX2, TDRD9,
ELOVL2, MTA1, DAZ4, SOX30, CREM, CASP3, F2, TDRD1, EPO, MORC1, MEST, REC8, MOV10L1, CYP26B1, INSL5, RANBP1, MOK, DNMT3L, ASZ1, STS, GRIFIN, C1QBP, CYP2R1, FLT1, SOX2,
F3, DAZ1, DMRT2, MYB, CYP19A1, SP6, PALM, CBLIF, SYCP1, POMC, BMAL1, POMP, MYC, TERT, LIF, HSF1, OAT, RAD51, MLH1, NPC1, TAF7, USP1, BOLL, CSF1, GLA,
GPT, SRD5A2, HSD17B2, CELF1, FABP5, IGSF11, OSCP1, BRCA1, PRY, STRA8, PHF7, RNF212, MOV10, PIWIL2, TYR, VIT, PTH, COIL, PRL, FKBP6, WASL, SGCE, FAS, MSH4, MMUT,
ACRV1, BRD7, DAZ2, HGS, DAZ3, RANBP2, TEX14, NANOG, CCNA1, DNMT3B, BAX, SPO11, PCNA, LEPR, RFX1, SYCP3, SRY, GJA1, RAN, UBE2B, ATM, LAT
